HT-1197
Homo sapiens, Enrichr library DepMap WG CRISPR Screens Broad CellLines 2019

Set type: genes whose CRISPR knockout reduces the fitness of a cancer cell line
Resource: https://depmap.org/

Genes (447):
SOWAHC, DGKE, CELF6, XPOT, ADGRE2, SNRPN, NDUFS3, PXN, ADAR, CLDN6, NXT1, MRPL37, MRPL1, DDN, AKR7A3, TAF12, CSDE1, DDRGK1, DUSP19, PIGX, FSAF1, PARD6B, ZNF335, UQCC1, H4C15,
UAP1, ULBP3, F2, C17orf75, CTRB2, UBE4B, FOXN4, ZNF691, MINDY2, ABCA12, CHD1, WDR48, SAP130, COX18, FCGR1BP, DDA1, CCDC51, SETD1B, PRODH, NDUFB7, MED24, RAB10, RBM34, ZACN, GALNT2,
ACSL3, CARS2, SLC35F3, LIN54, MIIP, MRPS17, CCDC12, TIMMDC1, CHP1, SLC4A5, UPF3A, PPARG, PABIR1, NSUN4, HAO2, COA6, DPPA2, COX16, C19orf67, MALL, KRTAP5-9, DEXI, MED16, EFNA2, PLEKHB1,
GCSH, ARSA, CIB4, ARMC5, TM9SF4, SUDS3, KCNA10, SMCHD1, NDUFB9, COX10, TP53BP2, MRGPRX3, PSPC1, TMEM127, COQ5, TRAPPC6A, RXRA, IPO5, SCAND1, ASB6, MDM2, KPNA6, IRS2, CERT1, SLC25A37,
NR0B2, NOSIP, NRAS, HDAC7, SLC35A5, ATG13, ATXN7L3, PPP2R2A, CCNC, FOXRED1, MTRF1L, SP2, CYB5R4, CORO2A, MRPL24, PPP4R3A, NDUFV2, PYURF, DNAJA1, HSD17B7, ARV1, RPUSD4, UMPS, ZC3HC1, OPA1,
MYL12A, ST7L, IQCC, CPEB4, MEAF6, KRAS, NDUFB2, TYW1B, PNISR, NDUFAF7, KIF2C, SLC39A10, HEXIM1, NIPBL, MXRA7, GATAD2A, CTDSPL2, CNBP, PEX1, HK2, TAF6L, LGALS9B, ABHD17A, TESK1, FMO1,
MSX2, NEMF, SPTSSA, WBP1L, ACAD9, ZNF593, UCHL5, TSPAN18, SGCE, KHDRBS1, ABHD16A, SEPHS1, USE1, NGRN, ANKRD31, C18orf32, FANCI, TAF5L, NEDD9, ILK, PALB2, MRPS30, H6PD, RFX6, KNTC1,
ECM1, DCST1, BOLA2, PBRM1, SLC1A5, ZFAND5, GAB2, DPPA3, FANCM, RMND1, MRPL23, YPEL1, KLC3, NDUFS8, EXOC2, TIPRL, PGPEP1, EPC1, WDR83, CEP152, HELZ, TEFM, MRPL22, FLII, CEP97,
WDR86, ABT1, MTCH1, GHSR, PIK3CA, DHX38, NCOA4, RNF123, ECT2L, COA3, ARID2, POLR2M, HMBS, CAMLG, TDRD10, PAGR1, MIDEAS, GATA3, FECH, BDH2, SET, DMAC1, TUBD1, RBM33, EFR3A,
ZNF74, ARF1, ASH2L, DOCK6, SLC30A9, PARN, ZNF606, LRP5L, WBP4, TRIP13, GON4L, COPS9, KMT2D, KLHDC8A, HAPLN4, PLEKHN1, C8orf88, BRAP, SH3BGRL3, RPUSD3, BRD2, NDUFA5, EXO1, TTN, RBM15,
MRM2, ACTA1, RNF181, LENG1, ADAT3, TMEM230, SRRD, CNPY2, OR10H2, TAF1A, TEAD3, MRPL44, CPAP, CSH2, UQCR10, CTNNB1, ATN1, CR1L, CPLANE2, PRKCI, CASC3, RAB6B, EID2B, CTXN1, NDUFAF6,
HNRNPD, KDSR, FUBP1, ELOF1, SQLE, TMEM242, FBXO3, NDUFC1, NMNAT1, FMN1, OSBPL9, KRT18, TRMT10C, DUSP11, PHKG1, DPM3, MRPL46, SPINT2, MBD3, LINC02875, CCDC78, HAX1, SIRPA, CEP350, ZBTB24,
PRODH2, NT5C3A, CTSF, FBXW11, RBFA, MED25, KIF20A, RPE65, WASHC3, CRIPT, GNG4, FDFT1, ZDHHC7, EAF1, COX20, KLF4, LCMT1, TEAD1, FANCF, RSAD1, TIMM17A, RBM4, MOGS, ATP5PB, EP300,
PPME1, PRP4K, WASHC5, PDSS2, RIF1, EIF3J, IL18R1, TFAP2E, TMCO6, MAP3K1, PRAMEF12, UCK2, MON2, FABP5, TRPM2, NBPF15, MED31, ITGB1, POLQ, STRA13, MT2A, PARD3, SETD5, PARVA, B3GNT3,
TVP23C, SCO1, PSMD9, XXYLT1, TSC22D2, ADSS1, NPIPA5, FAM219A, PEX19, ELOVL1, GZMB, CAND1, ZNF155, COX11, NDUFAF1, CLPP, MALSU1, WDTC1, NCOA6, DARS2, EIF4G3, PI4KB, DYRK1A, ITPR3, WDR54,
PTMA, TFPT, YAP1, BET1, ARHGAP29, ZNF106, LIN52, MTRFR, GJA5, GATC, RREB1, MCRS1, ARMC6, CYP27B1, TECR, UQCC2, DPY30, TMC5, CYP4B1, KATNA1, RETREG3, GTF2H2, PSMF1, C3orf38, COG5,
BRD8, SHE, PLIN2, PIGS, SMARCC1, TFAP2C, HELZ2, PCNX3, NSRP1, FAAP100, ITGAV, TBC1D29P, NSD1, CDH5, CENPF, LCN10, KCNMB4, ACTL7A, CAPNS1, ABHD2, NDUFB3, RBM27, CERS2, ARHGEF7, AHSA1,
MUS81, ADNP, MTERF4, UBE2T, SIGLEC1, NAV1, LIN7C, NDUFA10, PFDN4, GABPB1, FIBP, EEF1E1, RFC1, COP1, SCO2, FUT2, FANCG, CYP2S1, DIS3L, FAM120A2P, NDUFAF4, PAXIP1
